GOBP_NEGATIVE_REGULATION_OF_CELLULAR_RESPIRATION
Mus musculus, MSigDB 2026.2.Mm, GO biological process

negative regulation of cellular respiration

Exact source: GO:1901856

Members (12):
Actn3, Rhoa, Etfrf1, Tnf, Trap1, Apoc3, Ppif, Mlxipl, Dnajc15, Ndufa4l2, Fmc1, Gm45837
